Mycobacterium Cytochrome p450 121 (MycB cyp121)
Therapeutic Target Database, literature-reported target

Gene: MycB cyp121
Synonyms: Cytochrome P450 MT2; Cytochrome P450 121
Class: Paired donor oxygen oxidoreductase
EC number: EC 1.14.-.-
Function: Catalyzes the formation of an intramolecular C-C bond between two tyrosyl carbon atoms of Cyy.

Drugs by highest clinical status
Investigative: 4-Iodopyrazole (inhibitor); Heme (inhibitor)
